hair cell differentiation
Homo sapiens, Harmonizome dataset GO Biological Process Annotations 2025

The process in which a relatively unspecialized cell acquires specialized features of a hair cell. (Gene Ontology, GO_0035315)

Link: http://amigo.geneontology.org/amigo/term/GO:0035315
Set type: biological process
Association: gene-biological process associations from curated gene annotations
Measurement: association by literature curation

Genes (8):
CTNNB1, ERCC2, ERCC3, MYO6, PITX2, SPINK5, USH1C, USH2A
